Organism: Macaca mulatta
Source: Gene Ontology annotations
Aspect: cellular component
Evidence codes: IBA biological aspect of ancestor; IEA electronic annotation

Genes annotated directly (4):
- SPTLC3: part of, IEA; IBA
- SPTSSA: part of, IBA; IEA
- SPTLC1: part of, IEA
- SPTLC2: part of, IBA; IEA

Genes annotated directly: part of, IBA (4):
A0A5F8AIJ6, ORMDL2, ORMDL3, ORMDL1

GO term: serine palmitoyltransferase complex
A protein complex that catalyses the condensation of L-serine with palmitoyl-CoA to form 3-ketosphinganine, the sphingoid base which is the starting point for all sphingolipids. In bacteria the enzyme is a cytoplasmic homodimer, whereas in eukaryotes the enzyme is a multiprotein complex localised to the endoplasmic reticulum. The eukaryotic complex consists of catalytic components (SPTLC1, SPTLC2 and SPTLC3 in humans; LCB1 and LCB2 in S. cerevisiae) and regulatory components, which include activators (SPTSSA/SPTSSB in humans, TSC3 in S. cerevisiae) and negative regulators (ORMDL1/ORMDL2/ORMDL3 in humans, ORM1/2 in S. cerevisiae ).
Identifier: GO:0017059
Parent terms: is a palmitoyltransferase complex
